Organism: Caenorhabditis elegans
Source: Alliance of Genome Resources curated wild-type expression

Genes expressed here (3):
- egl-18 (Putative transcription factor egl-18): (Nematoda Life Stage, in situ reporter) PMID:11532911
- elt-6 (Transcription factor elt-6): (Nematoda Life Stage, in situ reporter) PMID:11532911
- ten-1 (EGF-like domain-containing protein;Teneurin-1;Tox-GHH domain-containing protein): (Nematoda Life Stage, in situ reporter) PMID:15936327

Structure: ABpraaaappp
embryonic cell
Identifier: WBbt:0006247
Parent terms: is a embryonic cell
